Organism: Homo sapiens
Source: ChEA3 tissue library, upper GI
Content: genes co-expressed with the factor in samples of this tissue

Co-expressed genes (300):
CPN1 FFAR3 VTN DND1P1 AL365181.1 PDLIM4 HNRNPA1P41 CFC1 ANKRD34B RP11-555K12.2 RPL35AP3 DSCAML1 GHRL HNRNPA1P23 PSD LLNLF-173C4.2 KLHL32 SNX17 SGCZ ZNF282 FGF14 RP11-438J1.1 CCDC154 RPS15AP6 PMCHL2
PRKCG TERF1P4 CALY RP11-15K19.2 BRF2 QPCT RP11-611L7.2 CDK5R2 AC145141.1 FH CPT2 TTC1 MMRN1 MAPK8 IPO5 CHRNB2 PHF20 HEPACAM2 CD28 USP9YP21 CMAHP NKX2-2 BTBD17 ARX UBXN4
ZNF852 INSM1 ALPL ASMT FAM89B SHC2 RABEP2 TRIM61 RP11-226L15.1 RPL21P134 STXBP5L ROBO3 SLC25A14 POTEJ KCNH2 KIF1A PHGR1 NPIPB15 REC8 CDC25C LRRC34 ZMAT5 CATSPERE GLYCTK TLE6
GRIA3 NAALADL1 ODAD3 RP11-146N23.1 GSTT2 NPHS1 KBTBD6 AC109829.1 LRATD1 NSUN5P2 RP11-452D2.2 RP11-831H9.11 GRIK5 CIB2 IL2RB TMEM131 PNOC POLR3K NEUROD1 VPS37D SERF1A CPE AGT FAR2P2 RPL37AP1
F2 CNNM1 AC087650.1 CHD9 NIPSNAP1 SEPTIN5 FLACC1 F10 PGRMC1 VWA5B2 PPID EIF1AD SCN3A CNIH2 ABHD15 RPL23AP8 MTATP6P1 RP13-130D24.1 IGHVII-28-2 ASPDH SP4 ALDOC ASPNAT FUCA2 CLEC4GP1
SERTAD4BP OR7A17 NRG3 PCDHA1 VWA5A CMTM8 KCNH6 TAS2R30 CACNA2D1 ODF2 CD300E ZNF692 NSMCE2 SYT17 PTPRN2 OXSM AP1S2 ERBIN FANCA SLCO1A2 LRRC63 HNRNPA1P3 LSMEM2 IGSF1 STAM
FITM2 SRI TENM1 CEP126 TMEM200B CCP110 YIPF6 VEGFD ACBD3 BDNF TARBP1 CCDC28A SLC10A5 RP11-288H12.3 CSMD1 GLUD2 ATPAF1 CABP7 DRC8 GATD1 FAM229B KIF9 RGL3 CEACAMP10 ABTB1
PET117 OSGIN2 EPHA8 LYARP1 PABPC1P12 PRKCQ BTBD19 CDH12 C1orf53 CTA-276O3.4 KIRREL2 PMP2 DDX25 ZNF614 NDUFB5P1 DASS-23B5.1 LL0XNC01-131B10.2 IL17RB PTPRN HVCN1 RP11-364M6.1 STX18 SIRT5 PCDHA13 OVGP1
PDE6D NUPR1 CHGB TSC22D1 SLC52A1 STEAP2 CRYGS C1orf226 SCO2 AC073065.3 OPCML CTC-559E9.6 RNASEH2C HLA-V SNX27 CIMIP2C SDSL MLXIPL NACA4P RAPGEF4 DNAJC12 MTCO3P12 ANKRD40 CRELD1 MBNL3
TUBGCP2 RBPJ RHEX FLRT2 P4HA2 RP5-862P8.2 SPRY3 MT-ND2 KCNJ5 MROH7 NFATC4 FSD1L NIPSNAP3B GABRB3 MYL10 CEP120 RPS4XP16 PFKL ILDR2 PHYHIPL LA16C-431H6.6 PBX3 MLH3 SYT5 SCOC
ZNF233 GAD2 SAMTOR SOX6 GRIA2 DCAF8L2 SSPN SBK1 RASGRF2 EID3 ZNF665 SUCLG2P4 RRN3P3 STX19 AC019109.1 OR7E36P PAPOLA TCF19 SIM1 MED1 TCF12 RAB13 HNRNPKP3 SGPL1 ZFHX4
GPI RP11-467J12.4 AC005752.10 ZNF204P ENPP4 NATD1 ENTPD1 RP1-152L7.5 CACNA1B CLEC2B ZNF789 GS1-393G12.13 AC063976.7 GOLPH3 RPS6KA6 SPTA1 POU2AF1 CGRRF1 RDH12 COX6C AGAP3 GPANK1 PCSK1N KCTD12 C11orf52

Transcription factor: PROX1 (prospero homeobox 1)
